# G protein-coupled UTP receptor activity

Organism: Rattus norvegicus
Source: Gene Ontology annotations
Aspect: molecular function
Evidence codes: IBA biological aspect of ancestor; IDA direct assay; ISO sequence orthology

Combining with a nucleotide and transmitting the signal to a heterotrimeric G-protein complex to initiate a change in cell activity, activated by UTP.

Genes annotated directly (3):
- P2ry2 (purinergic receptor P2Y2): enables, IDA PMID:15924261; IBA
- P2ry4 (pyrimidinergic receptor P2Y4): enables, IBA; ISO
- P2ry6 (pyrimidinergic receptor P2Y6): enables, IBA; ISO

Identifier: GO:0045030
Parent terms: is a G protein-coupled pyrimidinergic nucleotide receptor activity
